delayed muscle development
Mus musculus, Mouse Genome Informatics, Mammalian Phenotype annotations of single-gene genotypes

late onset of the induction and/or differentiation of skeletal muscle

Identifier: MP:0000736
Parent terms: is a abnormal muscle development

Genes whose perturbation gives this phenotype (4):
- Lats2 (large tumor suppressor 2): Lats2<tm1Noj>/Lats2<tm1Noj> PMID:17478426
- Lgals1 (lectin, galactose binding, soluble 1): Lgals1<tm1Rob>/Lgals1<tm1Rob> PMID:17366633
- Nedd4 (neural precursor cell expressed, developmentally down-regulated 4): Nedd4<Gt(XA209)Byg>/Nedd4<Gt(XA209)Byg> PMID:18812566
- Nf1 (neurofibromin 1): Nf1<tm1Fcr>/Nf1<tm1Fcr> PMID:7926784
